GO term: interleukin-13 receptor complex
Species: Rattus norvegicus
Database: Gene Ontology annotations
Description: A protein complex that binds interleukin-13; consists of two chains, interleukin-13 receptor alpha1 chain and interleukin-4 receptor alpha chain.
Identifier: GO:0005898
Synonyms: IL-13 receptor complex
Parent terms: is a plasma membrane signaling receptor complex
Aspect: cellular component
Evidence codes: IEA electronic annotation; ISO sequence orthology

Genes annotated directly (3):
- Il13 (interleukin 13): part of, IEA; ISO
- Il13ra1 (interleukin 13 receptor subunit alpha 1): part of, ISO
- Il4r (interleukin 4 receptor): part of, ISO
